# PRKAA2

Organism: Homo sapiens
Source: Harmonizome dataset KEA Substrates of Kinases
Set type: kinase
Association: substrate-kinase associations from low-throughput or high-throughput phosphoproteomics data
Measurement: association by data aggregation

protein kinase, AMP-activated, alpha 2 catalytic subunit. The protein encoded by this gene is a catalytic subunit of the AMP-activated protein kinase (AMPK). AMPK is a heterotrimer consisting of an alpha catalytic subunit, and non-catalytic beta and gamma subunits. AMPK is an important energy-sensing enzyme that monitors cellular energy status. In response to cellular metabolic stresses, AMPK is activated, and thus phosphorylates and inactivates acetyl-CoA carboxylase (ACC) and beta-hydroxy beta-methylglutaryl-CoA reductase (HMGCR), key enzymes involved in regulating de novo biosynthesis of fatty acid and cholesterol. Studies of the mouse counterpart suggest that this catalytic subunit may control whole-body insulin sensitivity and is necessary for maintaining myocardial energy homeostasis during ischemia. [provided by RefSeq, Jul 2008] (NCBI Entrez Gene Database, 5563)

Genes (27):
PFKFB2, CDC27, HNF4A, EEF2K, PPARGC1A, PRKAA2, TBC1D4, RAF1, CASP6, PRKAA1, NOS3, HDAC5, PPP1R12C, PLD1, LIPE, BAIAP2, PHKA1, EP300, ACACA, VASP, PAK2, HAS2, PFKFB3, TP53, FOXO3,
ACACB, IKBKB

Link: http://www.ncbi.nlm.nih.gov/gene/5563
